# UMUC3

Organism: Homo sapiens
Source: Harmonizome dataset DepMap CRISPR Gene Dependency
Set type: cell line
Association: gene-cell line associations by sensitivity of cell line to gene knockdown
Measurement: relative cell proliferation

Genes (411):
ARMCX3, MAGEA10, FOXB1, MAGEA6, EFNA5, CEMIP2, PHGDH, RBMS1, PCLAF, MRTFB, MGRN1, POTEC, RAPGEF6, RANBP6, TPM1, ZNF679, CILP, TMOD3, KLHL20, JMJD4, ELK3, FAM53C, BTBD16, RAB27A, AIP,
HNRNPAB, SESN3, PSAT1, IGDCC3, MTFR1, NMUR2, RFTN2, TFF3, GPR83, PCSK5, PCP2, ZEB1, SAMD7, CLIP3, ZBTB10, PSPH, BCAR3, STEAP1, ZNF100, ZNF697, FITM2, AQP9, AUP1, NUP42, PRDX1,
CELF1, MYZAP, CNTNAP5, POTED, CCDC7, PPIB, RHOC, MSX1, TRIM33, PODNL1, EVA1A, ICAM2, CBLN3, PXDNL, OR7C1, LCE3E, SLC2A13, SDC3, STUB1, TIMP3, REG1A, TGM1, NFATC4, CELSR1, ATRN,
BCAR1, TRHR, PPIP5K2, ERLIN2, DCAF12, SORT1, RAP1A, ZSWIM3, TFCP2, CDK13, PGP, ATXN1L, RNF111, GLRX2, TEKTL1, ZNF619, DGKZ, ZNF737, CBX1, PER1, ARMS2, NUAK2, STRN3, PUM1, GSTM2,
ERMN, KCNA3, ZSWIM4, AMIGO1, MYO1E, PIGU, FICD, MSI2, TET3, UGT2B11, AMMECR1L, AKAP9, GNB1, CABIN1, CHIC2, IGF2BP2, DDR1, SEMA3D, VAV3, NOVA1, OR7A5, PBX4, PTPN1, TEX13B, PLA2G15,
HSD3B1, ECRG4, NGF, ZKSCAN8, DCC, KAT14, MCPH1, GFAP, PHF3, PSMA8, B9D2, ZNF681, STK11, PHF8, CALCRL, CIDEA, KLHL26, GIT2, LYPLA1, HAO2, MKRN3, DPYD, GYG1, SUGP2, PROSER1,
ZNF20, PARN, HLA-E, PPP2R5C, SLC30A10, PIK3CB, H1-3, EPB41L5, SLC22A15, UBE2V2, THUMPD1, CCDC89, PRR23A, MED12L, TRIR, GOLGA6L6, TRMT1, PLAC8, MYF6, GPSM2, SAPCD1, GPR27, CTBP1, HK2, CCL3,
ARRDC2, FXYD4, OR10J5, TJP2, DNTTIP1, DOCK7, PGPEP1, TRIM36, NRBF2, CD82, CCL22, CRK, POTEH, FAHD2B, ST18, CTBP2, DNAJC30, FNDC8, PCNX1, VENTX, ATAD3B, COL5A2, RAB18, PLVAP, HOXA6,
MYO7A, PIGB, MMP10, CLDN4, JTB, LRCH1, PRCP, MMP15, MDC1, MYBPHL, ZCCHC18, DSG2, SMAD3, CLDN3, MOS, RAD51B, C2CD4B, RBIS, DLG5, ANKRD13C, PQBP1, PGLYRP3, PCDHB4, PDE7A, PCK2,
PXN, ZNF280B, DNAJC19, H1-5, MIDEAS, OR5B12, CHST4, TOMM6, MS4A8, CLPX, ARHGEF40, PAIP2, ELMO2, SLC25A23, SLX4IP, PRSS54, SPANXN1, TDP2, GNLY, CHD1, SPOCK1, PDE3B, MAPK8IP1, KBTBD13, GBP4,
ERLN, TGFBR3, RAB6B, ZNF98, WBP1L, EGLN1, AMOTL1, ANXA1, VWC2, IL18R1, DENND2C, RNF183, EPC1, SLC1A7, NRAS, DYNLT5, ZBTB5, TIMM17A, CYTL1, WDFY4, ROCK2, MRRF, LCE3D, CCDC186, PLSCR3,
NEMP1, PDPR, COA1, POTEF, CNDP2, SLC6A17, ZNF280D, CDCP2, MT1H, SNX3, LRRK2, SLC20A1, RAMP2, OR4C6, CYP19A1, DNAJB1, SLC22A7, NRXN1, TIPE3, PI4KB, PRKAR1A, TACR3, ATP13A1, CTTNBP2NL, PTPRF,
VTCN1, XYLT1, TGIF1, GSG1L, OR52E2, MGST1, KCND3, COP1, CNOT8, CFAP144, ZNF589, DRC3, HELLS, ANO8, ARL1, ASNS, FLII, USP6NL, FBXO42, CMIP, DEFB119, IL12B, BSCL2, BEND5, TMPRSS11B,
GNG5, NAP1L1, MACO1, ST14, ATMIN, SQOR, HECA, DAPK2, EPS8L3, HNRNPF, TSPAN18, SP4, UBALD1, SAMSN1, INKA2, ADRM1, CADM4, GTF2A1L, JUN, MYO5A, CHTOP, SEC31B, PITRM1, MYO5C, ZNF91,
STK40, TM2D1, NME5, PBRM1, SMYD5, GNB2, OR6M1, LGALS4, ACSL3, SRI, CACNA2D2, AGRP, TPRN, GPR17, WDR47, DPP8, OR4C11, MALT1, SMPD3, NPAP1, CHCHD10, PCDH9, CLCA4, DNASE1L2, INPP5J,
CEP55, CDV3, CA12, CCNT1, DCLK1, ARHGEF7, ELK1, CPSF4L, CCDC6, NANOS2, IVD, OR6N1, LHX3, FIBCD1, MINDY2, TMPRSS4, MTCH2, KCNJ10, OR8H1, OGFRL1, MIOS, PXT1, MARK3, SLC38A7, CALML4,
MBIP, MTFMT, PAK2, DCUN1D1, SPATA32, SAMD4A, DSCC1, PLEKHH3, ZNF770, CFAP276, OR2H2

Link: https://depmap.org/portal/cell_line/ACH-000522
